# Platelet activation, signaling and aggregation

Organism: Homo sapiens
Source: Harmonizome dataset Reactome Pathways 2024
Set type: pathway
Association: protein-pathway associations from curated pathways
Measurement: association by literature curation

Genes (260):
A1BG, A2M, AAMP, ABCC4, ABHD12, ABHD6, ACTN1, ACTN2, ACTN4, ADRA2A, ADRA2B, ADRA2C, AHSG, AKT1, ALB, ALDOA, ANXA5, APBB1IP, APLP2, APOA1, APOH, APOOL, APP, ARRB1, ARRB2,
BCAR1, BRPF3, CALM1, CALU, CAP1, CD109, CD36, CD63, CD9, CDC37L1, CDC42, CFD, CFL1, CHID1, CLEC1B, CLEC3B, CLU, COL1A1, COL1A2, CRK, CSK, CTSW, CYB5R1, CYRIB, DAGLA,
DAGLB, DGKA, DGKB, DGKD, DGKE, DGKG, DGKH, DGKI, DGKK, DGKQ, DGKZ, ECM1, EGF, ENDOD1, F13A1, F2, F2R, F2RL2, F2RL3, F5, F8, FAM3C, FCER1G, FERMT3, FGA,
FGB, FGG, FLNA, FN1, FYN, GAS6, GNA11, GNA12, GNA13, GNA14, GNA15, GNAI1, GNAI2, GNAI3, GNAQ, GNAT3, GNB1, GNB2, GNB3, GNB4, GNB5, GNG10, GNG11, GNG12, GNG13,
GNG2, GNG3, GNG4, GNG5, GNG7, GNG8, GNGT1, GNGT2, GP1BA, GP1BB, GP5, GP6, GP9, GRB2, GTPBP2, HABP4, HGF, HRG, HSPA5, IGF1, IGF2, ISLR, ITGA2B, ITGB3, ITIH3,
ITIH4, ITPR1, ITPR2, ITPR3, KNG1, LAMP2, LAT, LCK, LCP2, LEFTY2, LGALS3BP, LHFPL2, LY6G6F, LYN, MAGED2, MANF, MAPK1, MAPK14, MAPK3, MGLL, MMRN1, MPL, NHLRC2, OLA1, ORM1,
ORM2, P2RY1, P2RY12, PCDH7, PCYOX1L, PDGFA, PDGFB, PDPK1, PDPN, PECAM1, PF4, PFN1, PHACTR2, PIK3CA, PIK3CB, PIK3CG, PIK3R1, PIK3R2, PIK3R3, PIK3R5, PIK3R6, PLA2G4A, PLCG2, PLEK, PLG,
PPBP, PPIA, PRKCA, PRKCB, PRKCD, PRKCE, PRKCG, PRKCH, PRKCQ, PRKCZ, PROS1, PSAP, PTK2, PTPN1, PTPN11, PTPN6, QSOX1, RAB27B, RAC1, RAC2, RAF1, RAP1A, RAP1B, RAPGEF3, RAPGEF4,
RARRES2, RASGRP1, RASGRP2, RHOA, RHOB, RHOG, SCCPDH, SCG3, SELENOP, SELP, SERPINA1, SERPINA3, SERPINA4, SERPINE1, SERPINF2, SERPING1, SHC1, SOD1, SOS1, SPARC, SPP2, SRC, SRGN, STX4, STXBP2,
STXBP3, SYK, SYTL4, TAGLN2, TBXA2R, TEX264, TF, TGFB1, TGFB2, TGFB3, THBS1, THPO, TIMP1, TIMP3, TLN1, TMSB4X, TMX3, TOR4A, TRPC3, TRPC6, TRPC7, TTN, TUBA4A, VAV1, VAV2,
VAV3, VCL, VEGFA, VEGFB, VEGFC, VEGFD, VTI1B, VWF, WDR1, YWHAZ

Link: https://reactome.org/PathwayBrowser/#/R-HSA-76002
